Relations of Homo sapiens CLTA in MSigDB transcription factor motif sets, through Pathway Commons

CLTA has its expression controlled by E2F1; ETS2; GATA1; PCBP1; RB1; TFDP1; VDR.